Organism: Danio rerio
Source: Alliance of Genome Resources curated wild-type expression
Aspect: zebrafish anatomy

Genes expressed here (13):
- acvrl1 (activin A receptor like type 1): (Hatching:Long-pec, RNA in situ) PMID:38727966; (Pharyngula:Prim-5, RNA in situ) PMID:21389051; 8 more
- efnb2a (ephrin B2a): (Pharyngula:Prim-25, RNA in situ) PMID:25969392
- tie1 (tyrosine kinase with immunoglobulin-like and EGF-like domains 1): (Pharyngula:Prim-25, RNA in situ) PMID:12050147
- flt1 (fms related receptor tyrosine kinase 1): (Pharyngula:Prim-5, RNA in situ) PMID:17722983
- cd248b (CD248 molecule, endosialin b): (Hatching:Pec-fin, RNA in situ) PMID:31451113
- sox7 (SRY-box transcription factor 7): (Pharyngula:Prim-25, RNA in situ) PMID:38727966; (Hatching:Long-pec, RNA in situ) PMID:38727966
- hey2 (hes related family bHLH transcription factor with YRPW motif 2): (Pharyngula:Prim-25, RNA in situ) PMID:25969392
- edn1 (endothelin 1): (Pharyngula:Prim-25, RNA in situ) PMID:21389051
- ptprb (protein tyrosine phosphatase receptor type b): (Pharyngula:Prim-5, RNA in situ) PMID:23251467
- col15a1b (collagen, type XV, alpha 1b): (Hatching:Long-pec, RNA in situ) PMID:21044700; (Larval:Protruding-mouth, RNA in situ) PMID:21044700
- cxcr4a (C-X-C motif chemokine receptor 4a): (Pharyngula:Prim-25, RNA in situ) PMID:38727966
- dll4 (delta like canonical Notch ligand 4): (Pharyngula:Prim-25, RNA in situ) PMID:25969392
- cdh5 (cadherin 5): (Pharyngula:Prim-25, RNA in situ) PMID:38727966

Structure: aortic arch 1
Aortic arch that is part of pharyngeal arch 1. The paired aortic arch 1 arteries branch off of the ventral aorta, and empty into the right and left lateral dorsal aorta.
Identifier: ZFA:0005005
Synonyms: AA1; mandibular aortic arch
Parent terms: is a aortic arch; part of pharyngeal arch 1
